# orbital fissure

Organism: Mus musculus
Source: Alliance of Genome Resources curated wild-type expression
Aspect: anatomical structure

Genes expressed here (4):
- Fap (fibroblast activation protein): (TS23, RNA in situ) PMID:21267068
- Tsc22d3 (TSC22 domain family, member 3): (TS23, RNA in situ) PMID:21267068
- Tgfa (transforming growth factor alpha): (TS23, RNA in situ) PMID:21267068
- Vasn (vasorin): (TS23, RNA in situ) PMID:21267068

Identifier: EMAPA:18717
Parent terms: part of viscerocranium
